Organism: Rattus norvegicus
Source: Alliance of Genome Resources disease annotations
Evidence codes: IEA electronic annotation

Associated genes (3):
- Ptbp1 (polypyrimidine tract binding protein 1): implicated via orthology, IEA based on PTBP1 (Hsa)
- Ptbp1-ps3 (polypyrimidine tract binding protein 1, pseudogene 3): implicated via orthology, IEA based on PTBP1 (Hsa)
- Smptb (polypyrimidine tract-binding protein): implicated via orthology, IEA based on PTBP1 (Hsa)

Disease: STAD syndrome
A syndrome characterized by a skeletal dysplasia consisting of advanced bone maturation, short and dysplastic bones, and disproportionate body measurements; facial dysmorphisms and dental anomalies; and neurodevelopmental delays ranging in severity from isolated fine motor delays to impaired intellectual development that has material basis in heterozygous mutation in the PTBP1 gene on chromosome 19p13.
Identifier: DOID:0070699
Synonyms: Masson-Paccaud-Vitobello syndrome; skeletal dysplasia, tooth anomalies, and developmental delay syndrome; STADS
Parent terms: is a autosomal dominant disease; is a bone development disease; is a syndrome; is a Neurodevelopmental Disorders; is a Tooth Abnormalities
